# PMC10379376__F2

Organism: Homo sapiens
Source: Harmonizome dataset PFOCR Pathway Figure Associations 2024
Set type: pathway
Association: protein-pathway associations extracted from figures in published literature
Measurement: association by literature curation

Pluripotency-Associated microRNAs in Early Vertebrate Embryos and Stem Cells (Pathway Figure Optical Character Recognition, )

Genes (14):
CCND1, CCND2, CDK4, CDK6, DAZAP2, LEFTY1, LEFTY2, MBD2, NANOG, NODAL, SLAIN1, SOX2, TCF3, TOB2

Study: PMC10379376
Link: https://pfocr.wikipathways.org/figures/PMC10379376__F2.html
